Organism: Arabidopsis thaliana
Source: Plant Cistrome DAP-seq (O'Malley et al. 2016)
Assay: DAP-seq on PCR-amplified, unmethylated leaf genomic DNA
Peaks: 2512
Target rule: peak summit from 1,000 bp upstream to 200 bp downstream of the gene start

Genes with a peak near their start (755):
AT3G56590, WAKL2, LCR76, AT5G12120, AT3G61800, HAP8, AT1G78250, AT5G41680, AT2G18770, AT1G51850, SBT3.5, CRK11, MIR166e, AT1G72960, OZF2, AT5G36930, MPK4, PNP-A, CDPK6, AT5G50120, AT4G22980, AT1G80320, AT4G00124, AT5G22690, AT5G18360,
APL1, AT5G37420, RNR1, AT2G43630, AT1G74360, AT4G03965, AT5G23340, AT4G18450, AT3G56060, MBR1, MCA2, AT4G29905, HB1, NIMIN-3, AT1G28390, AT1G67860, CEF, AT4G03570, AT3G19120, YLS2, RL3, AT1G05575, AT5G25320, WAVH2, YSL5,
AT2G45850, AT1G27330, AT1G14205, AT1G30730, LON1, AT3G25150, BZIP17, AT1G59910, AT3G58720, RAD51C, AGL15, AT2G19130, AUG1, CIPK8, AT1G75870, VMA10, FLOT1, AT5G41100, AT4G24050, HO4, VSR6, AT1G13480, TSC10A, AT4G22850, AT4G36150,
AT2G38250, GRF7, TIP1, emb1211, EER4, AT2G29340, BRL3, EXO70B1, AT5G16700, AT5G41774, AT4G24350, AT1G49020, ABCG40, AT5G62130, PAP10, AT3G45910, AT2G28940, AT5G03140, AT1G55070, AT1G78780, AT5G62140, SPPL4, emb1507, AT3G58600, AT1G64330,
CAD1, AT3G51440, MIR842, PDE149, EPF1, LLG3, AT5G26749, AT2G17525, AT1G11785, AT3G48450, AT5G42830, AT5G22280, BG1, AT2G31800, AT5G14602, PP2-B1, LCR25, AT1G70630, AT1G30550, AT5G44860, AT3G23940, BSK6, AT4G36470, AT5G20550, MIR416,
AT1G22810, ATM1, AT1G28850, AGL105, GSTU3, AT4G01780, AT1G74680, EMB1290, AT3G13440, PLAT3, AT3G01230, AT2G25250, AT2G36340, EXPB1, AT1G61470, AT1G65484, AT3G45690, AT5G38905, WAKL4, ETG1, AT1G33710, GIK, AT3G32180, CYP705A4, AT5G46780,
AT2G29310, AT3G57950, THX, AT1G28840, AT1G35340, AT2G22160, AT3G09960, AT1G51860, AT1G02650, AT1G07160, AT1G25460, AT5G18748, SSP, AT1G53660, AT3G04480, AT3G58610, WRKY30, TMKL1, AT1G74440, AT1G23000, AT2G33960, AT1G09600, AT5G58787, AT3G13594, EDA18,
AT1G12890, CSD1, AT1G53790, AT1G70590, AT3G46280, AT1G09230, AT1G19390, G-TMT, AT2G04050, AT3G12030, AT1G03440, AT1G01115, AT5G59270, AT3G01400, AT5G25850, ECA2, AT3G27835, AT1G19860, AT4G22840, AT5G22680, AT1G06900, AT1G71695, EDA3, AT5G25260, AT1G05085,
AT1G30780, AT1G61440, HVA22A, ACA1, AT3G46350, AT1G64355, AT4G01740, PAT1, AT4G28162, AT3G45525, SS3, AT5G53220, LPR2, AT5G46650, PDF1.4, AT1G34042, AT3G20460, AT1G15590, AT3G61410, AT3G11510, FLS4, POLA2, AT3G05685, MKS1, AT4G24420,
CES101, AT1G33475, UGT75B1, ATL6, PEN2, AT5G37540, AT3G17410, AT5G03900, BIA1, AT5G51680, CM2, AT1G61480, AT5G37667, FUS3, AT5G18750, UPS2, AT5G60530, AT3G61820, AT4G24780, AT4G01735, NAC076, MEE3, AT5G13470, AT4G19900, AT3G04540,
AT3G50160, AT2G39851, AT1G71691, AT3G04485, CYCB2;3, HA7, HAG2, MEE18, AT1G67270, CA2, NF-YC12, AT2G45730, AT3G45440, AT1G30540, VPS35C, AT2G45920, AT2G28315, GLR1.1, AT4G36430, WAKL5, COPT3, AT3G46540, CRK36, AT5G35200, RUS2,
AT2G39518, AT5G44306, AGT2, STY8, AFB4, RHA2B, AT5G10750, AT5G48540, AT5G01570, G3Pp3, SAC3B, CERK1, CRB, AT4G18501, AT3G26080, ASA1, MIR399a, MYB119, SPHK1, LSM3A, AT2G29995, AT3G15710, AT5G25080, AT5G45000, emb2746,
CBL6, AT1G09170, AT4G18840, AT2G36180, AT3G42970, AT1G30630, PEN3, AT4G09120, AT2G20835, AT1G66190, LOG3, AT3G44180, AT3G44630, AT3G61825, TAO1, BIO1, NSL1, PEX11A, AT1G34320, AT1G18382, CYP709B1, AT3G25130, AT5G49760, MYB49, AE7,
TPR10, AT1G28280, HB4, TEJ, AT2G01023, AT4G18580, CYP81H1, AT4G16360, NAC052, AGP16, LOH1, AT5G03370, FH6, FDM1, AT1G10340, AT1G17860, AT4G38560, AT2G42835, ADT1, AT2G41710, AT2G41178, AT3G60110, PSY1R, AT3G10020, MGT5,
AT3G07260, PROPEP3, AT5G49610, ABCA10, AT1G49030, AT2G40008, AT3G47150, AT4G33040, HB26, AT3G56610, AT3G04700, AT5G21940, AT5G44940, AT3G13560, AT1G17830, AT2G05752, ATR2, AT4G20100, ASHR2, AT1G07170, AT4G21705, AT5G19230, AT5G38900, GASA1, AT3G09925,
RRTF1, LBD22, AT2G22942, AT5G19290, AT3G60580, AT1G65500, AT3G06210, RHS17, AT5G22788, AT3G18300, AT1G48220, AT3G55840, AT5G38990, DRL1, ILL2, NUDT12, AT1G12870, AT5G55150, AT5G41780, AT1G53635, ESP, AT4G34480, AT5G61560, GH3.17, AT5G44600,
WRKY17, AT1G12070, AT1G61710, TAF4B, AT5G63225, AT3G48200, AT4G17998, GSTU10, AT5G41675, AT3G09930, AT4G14280, BIR1, RSH4, AT5G45780, AT4G26550, AT2G05755, AT5G53990, AT1G68300, AT1G47495, GPX4, AT5G41670, EDA36, AT3G07250, AT1G71280, AT5G19840,
AT4G16355, AT1G61450, AT1G74870, AT5G53486, AT5G43950, AT2G29600, AT5G18370, ACLA-1, NUDT5, SYP112, SIB2, GOS11, AT2G40310, CDKB1;1, TRFL7, AT1G24420, AT5G28052, AT4G38552, AT3G26910, AT1G35330, AT3G44280, AT3G51350, AT4G38250, AT2G36550, AT5G44973,
CHX16, AT5G11830, scpl41, ADR1, AT1G50580, FRL2, AT5G44470, AT2G15830, AT4G28150, FdC1, AT1G29020, MYR2, AT1G74490, AT5G40000, AT4G33060, IAA5, CYP96A13, AT2G08986, AT1G17850, AT3G45410, AT1G21200, SLP1, TCP20, AT3G49350, AT1G75860,
AT2G33890, AT4G18000, ML2, AT5G59680, AT2G01790, AT1G08315, ENODL5, AT1G13830, AT4G10220, AT3G59110, HB5, AT1G51620, AT4G11845, PPC1, AT5G28190, AT3G13437, VIIIA, AT1G06135, AT1G67635, AT4G15563, AT2G41835, EXO70A3, AT5G13970, AT5G41550, AT5G67090,
AT3G57280, AT1G26930, AT3G51140, AT5G16170, IWS1, ACA5, AT3G01880, SCPL19, AT1G05330, UGT76E1, RL1, HLECRK, AT1G56120, AT2G23200, SYN2, AT2G28590, ROC2, AT5G04000, GPCR, AT2G14160, RPB5E, AT5G10530, AT5G10880, AT5G02680, AT1G60900,
AT5G48440, ACD2, AT5G52720, AT5G39090, AT1G68630, EDA39, AT3G05550, NOP10, AT5G63900, ASG7, AT2G20780, AT1G59865, ZAT11, AT3G10915, AT5G37670, CNGC8, PHT1;9, AT1G67520, AT1G19410, AT1G61400, CSLB01, AT4G36170, HAE, AT3G19780, FER4,
AT5G05230, AT1G61270, AT5G62420, AT4G16195, AT5G10150, AT1G68872, AT1G09421, AT4G20920, AT1G55750, ANX1, CYCA2;4, AT1G26270, RECA1, AT1G22830, SMZ, CYP81D8, AT5G41180, TAS3b, AT5G10540, AT1G04500, AT3G20640, RPL12-B, AMY1, AGL57, AT4G37685,
AT5G45460, EDA8, NTRC, CCP3, AT4G36140, AT5G64830, AT5G05430, AT3G56500, AT2G28625, AT3G50200, AT3G48675, AT1G21280, AT2G04070, AT5G67630, AT4G29090, AT4G24970, AT3G05152, AT4G28160, AAT1, ALPHA-VPE, AT1G44760, ABCB17, AT1G23510, AT5G41540, AT4G15053,
SYP111, GPAT6, AT1G56460, MSD1, AT2G40710, AT2G33950, AT3G16565, AT2G31810, AT3G52520, AT1G44130, Cand3, AT3G46850, AT4G05018, CRK23, SOBIR1, AT5G57750, AT3G44785, PDIL1-4, CIPK21, AT3G20730, AT3G06780, AT4G30640, AT3G18800, PERK8, AT3G41761,
AT2G32600, LYM2, AT5G50890, STO, AT4G35380, IAA2, BZIP60, AT3G04470, CK1, AT3G24332, ABCI1, AT3G59695, AT2G33780, AT5G15480, AT4G19220, AT2G43620, SNI1, AT1G47830, AT5G11850, AT1G48970, AT4G38380, LAP6, AT1G02610, SIG2, AT5G58784,
AT4G09110, NAGS2, AT1G16670, AT5G54720, AT4G26470, AT2G29220, AT3G13845, U12, ATCHX7, ICU2, CRCK1, LECRKA4.1, AT5G25040, AT3G07230, BPM5, AT5G25422, GLIP4, ABCI9, AT4G28170, AT5G59500, AT3G07030, AT1G28860, EDS1, AT5G14210, AT5G38250,
AT3G45390, AT2G29590, AT5G46580, LEA14, RLP2, AT1G14200, AT1G13485, AT5G24200, AT3G29000, AT3G29010, AT4G19250, AT1G16225, AT2G38255, AT1G02620, UXS5, AT3G41979, LECRKA4.3, AT4G01260, CNGC17, AT2G43890, AT3G14470, EXO70B2, AT5G61490, AT2G20784, AT3G07760,
AT4G19610, AT5G02670, AT4G03020, OASA1, PAP1, AT3G03590, PSKR2, GSTT3, AT5G44065, AT3G57700, RABA6b, WRKY11, TGG3, CAT2, AT4G17215, AT1G26650, AT2G30840, AT3G32960, AT1G13680, EXLA3, ZCF37, AT2G20830, AT1G15890, AT5G37160, IPT7,
AT5G09630, AT1G52420, AT5G25770, AT3G25290, SIP1A, STRS1, MYB50, AT5G25050, AT1G51550, AT1G61420, AT5G39770, SZF1, AT3G28820, AT2G22580, AT5G37230, AT2G40260, AT5G24316, AT5G01445, GAMMA CAL2, AT1G61460, LYK5, AT2G36895, CYP705A6, CYP71B4, CYP716A2,
AT5G17760, AT1G48490, POD1, AT1G31220, AT2G31410

Regulon: WRKY50 binding targets
Family: WRKY
Product: WRKY DNA-binding protein 50
GEO sample: GSM1925723
